Organism: Homo sapiens
Source: Harmonizome dataset PFOCR Pathway Figure Associations 2024
Set type: pathway
Association: protein-pathway associations extracted from figures in published literature
Measurement: association by literature curation

Genes (8):
- APC (APC regulator of Wnt signaling pathway)
- CTNNB1 (catenin beta 1)
- DKK1 (dickkopf Wnt signaling pathway inhibitor 1)
- GSK3B (glycogen synthase kinase 3 beta)
- LRP5 (LDL receptor related protein 5)
- LRP6 (LDL receptor related protein 6)
- SFRP1 (secreted frizzled related protein 1)
- TCF7 (transcription factor 7)

Set: PMC2214701__F3
Building bone to reverse osteoporosis and repair fractures (Pathway Figure Optical Character Recognition, )
Study: PMC2214701
Link: https://pfocr.wikipathways.org/figures/PMC2214701__F3.html
